# negative regulation of translation

Organism: Canis lupus familiaris
Source: Gene Ontology annotations
Aspect: biological process
Evidence codes: IBA biological aspect of ancestor; IEA electronic annotation; ISS sequence or structural similarity

Any process that stops, prevents, or reduces the frequency, rate or extent of the chemical reactions and pathways resulting in the formation of proteins by the translation of mRNA or circRNA.

Genes annotated directly (2):
- RPL13A (ribosomal protein L13a): involved in, IBA; IEA; ISS
- QKI (QKI, KH domain containing RNA binding): involved in, IEA; ISS

Genes annotated directly: involved in, IEA (39):
- EPRS1 (glutamyl-prolyl-tRNA synthetase 1)
- CALR (calreticulin)
- SAMD4B (sterile alpha motif domain containing 4B)
- NUCLEOLIN (nucleolin multifunctional protein)
- ZFP36L2 (ZFP36 ring finger protein like 2)
- IREB2 (iron responsive element binding protein 2)
- MIR448 (microRNA mir-448)
- CPEB1 (cytoplasmic polyadenylation element binding protein 1)
- ZFP36L1 (ZFP36 ring finger protein like 1)
- EIF4A3 (eukaryotic translation initiation factor 4A3)
- CPEB3 (cytoplasmic polyadenylation element binding protein 3)
- IGF2BP1 (insulin like growth factor 2 mRNA binding protein 1)
- SYNCRIP (synaptotagmin binding cytoplasmic RNA interacting protein)
- CNOT1 (CCR4-NOT transcription complex subunit 1)
- GRB7 (growth factor receptor bound protein 7)
- A0A8I3RYR0
- ENC1 (ectodermal-neural cortex 1)
- GZMB (granzyme B)
- ILF3 (interleukin enhancer binding factor 3)
- HELZ (helicase with zinc finger)
- TOB1 (transducer of ERBB2, 1)
- LARP1 (La ribonucleoprotein 1, translational regulator)
- DAPK3 (death associated protein kinase 3)
- EIF4EBP1 (eukaryotic translation initiation factor 4E binding protein 1)
- CIRBP (cold inducible RNA binding protein)
- PRG3 (proteoglycan 3, pro eosinophil major basic protein 2)
- CAPRIN1 (cell cycle associated protein 1)
- IFRD2 (interferon related developmental regulator 2)
- DHX36 (DEAH-box helicase 36)
- PCIF1 (phosphorylated CTD interacting factor 1)
- PURA (purine rich element binding protein A)
- RPS3 (ribosomal protein S3)
- PAIP2 (poly(A) binding protein interacting protein 2)
- SAMD4A (sterile alpha motif domain containing 4A)
- CNOT10 (CCR4-NOT transcription complex subunit 10)
- PAIP2B (poly(A) binding protein interacting protein 2B)
- TIA1 (TIA1 cytotoxic granule associated RNA binding protein)
- MALSU1 (mitochondrial assembly of ribosomal large subunit 1)
- TRIM71 (tripartite motif containing 71)

Genes annotated directly: involved in, IBA (6):
- RIDA (reactive intermediate imine deaminase A homolog)
- PATL2 (PAT1 homolog 2)
- DDX6 (DEAD-box helicase 6)
- LOC479071 (probable ATP-dependent RNA helicase DDX6)
- EIF2AK3 (eukaryotic translation initiation factor 2 alpha kinase 3)
- PATL1 (PAT1 homolog 1, processing body mRNA decay factor)

Genes annotated directly: involved in, IBA; IEA (7):
- EIF4ENIF1 (eukaryotic translation initiation factor 4E nuclear import factor 1)
- NANOS1 (nanos C2HC-type zinc finger 1)
- NANOS2 (nanos C2HC-type zinc finger 2)
- ZAR1L (zygote arrest 1 like)
- ZAR1 (zygote arrest 1)
- NANOS3 (nanos C2HC-type zinc finger 3)
- MRPL13 (mitochondrial ribosomal protein L13)

Further genes annotated to more specific terms (23):
TNRC6A, A0A8I3P1P7, EIF2S1, SESN2, EIF4EBP2, GIGYF2, PARP16, CPEB4, ZFP36, LIMD1, EIF4EBP3, DAPL1, C8orf88, HHEX, WTIP, AGO1, EIF4G1, CPEB2, SHFL, SRP9, TPR, AGO2, GIGYF1

Identifier: GO:0017148
Synonyms: down regulation of protein biosynthetic process; down-regulation of protein biosynthetic process; downregulation of protein biosynthetic process; negative regulation of protein anabolism; negative regulation of protein biosynthesis; negative regulation of protein biosynthetic process
Parent terms: is a regulation of translation; is a negative regulation of gene expression; is a negative regulation of protein metabolic process
Regulates: negatively regulates translation
Child terms with annotated genes: negative regulation of translation in response to stress (1); miRNA-mediated gene silencing by inhibition of translation (8); negative regulation of translational elongation (2); negative regulation of translational initiation (14); negative regulation of mitochondrial translation (1); negative regulation of cytoplasmic translation (7)
